positive regulation of flagellated sperm motility involved in capacitation
Mus musculus, Gene Ontology annotations

The process in which the controlled movement of a flagellated sperm cell is initiated as part of the process required for flagellated sperm to reach fertilization competence.

Identifier: GO:0060474
Parent terms: is a reproductive process; is a positive regulation of flagellated sperm motility; part of sperm capacitation
Aspect: biological process
Evidence codes: IBA biological aspect of ancestor; IDA direct assay; IEA electronic annotation; IMP mutant phenotype; ISO sequence orthology; ISS sequence or structural similarity

Genes annotated directly (4):
- Defb1 (defensin beta 1): involved in, ISS; ISO
- Iqcf1 (IQ motif containing F1): involved in, IMP PMID:25380116; IBA
- Ccr6 (C-C motif chemokine receptor 6): involved in, IDA PMID:23765988; IEA; ISO
- Rnase9 (ribonuclease, RNase A family, 9 (non-active)): acts upstream of or within, IMP PMID:24719258
